regulation of cell shape
Pseudomonas aeruginosa PAO1, Gene Ontology annotations

Any process that modulates the surface configuration of a cell.

Identifier: GO:0008360
Parent terms: is a regulation of cell morphogenesis; is a regulation of biological quality
Aspect: biological process
Evidence codes: IBA biological aspect of ancestor; IEA electronic annotation

Genes annotated directly (5):
- ftsW (cell division protein FtsW): involved in, IBA
- mreB (rod shape-determining protein MreB): involved in, IBA; IEA
- mreC (rod shape-determining protein MreC): involved in, IEA; IBA
- mreD (rod shape-determining protein MreD): involved in, IEA; IBA
- rodA (rod shape-determining protein): involved in, IEA; IBA

Genes annotated directly: involved in, IEA (8):
dacC, mrcB, murD, murE, PA0732, PA2854, PA3756, PA4562
